GO term: peptidoglycan transmembrane transporter activity
Species: Drosophila melanogaster
Database: Gene Ontology annotations
Description: Enables the transfer of peptidoglycans, a class of glycoconjugates found in bacterial cell walls, from one side of a membrane to the other.
Identifier: GO:0015647
Synonyms: murein transporter activity
Parent terms: is a macromolecule transmembrane transporter activity; is a carbohydrate derivative transmembrane transporter activity
Aspect: molecular function
Evidence codes: IMP mutant phenotype

Genes annotated directly (1):
- CG8046 (uncharacterized protein): enables, IMP PMID:28539433
